Organism: Schizosaccharomyces pombe
Source: PomBase single-locus phenotype annotations

Genes whose perturbation gives this phenotype (1):
- pck1 (protein kinase C (PKC)-like Pck1): pck1+ (wild_type, Overexpression, microscopy) PMID:8463273

Phenotype: viable branched, swollen, elongated, multinucleate, multiseptate vegetative cell
A cell morphology phenotype observed in the vegetative growth phase of the life cycle in which a cell is viable, branched, has more than one nucleus and more than one septum, and has a larger volume and is longer, than normal. In a swollen cell, both length and diameter may be greater than normal, although the cell is only considered elongated if the length:diameter ratio is also greater than normal.
Identifier: FYPO:0007541
Synonyms: viable branched, elongated, swollen, multinucleate, multiseptate vegetative cell; viable branched, swollen, elongated, multinucleate, multiseptate cell during vegetative growth
Parent terms: is a multinucleate multiseptate vegetative cell; is a viable branched, elongated, multiseptate vegetative cell; is a viable branched, swollen, elongated, multinucleate vegetative cell; is a swollen elongated multiseptate vegetative cell
